Organism: Homo sapiens
Source: Harmonizome dataset TISSUES Text-mining Tissue Protein Expression Evidence Scores
Set type: tissue
Association: protein-tissue associations from automated text-mining of biomedical literature
Measurement: association by text-mining

Genes (1652):
INS LEP BGLAP ALPL ALPP ALPG TGFB1 FN1 ACAN PTH BMP2 IGF1 TNF RUNX2 PPARG IL1B MMP1 TNFRSF11B CD34 UCP1 LPL IL6 CRP ACP3 MMP13
MMP3 FGF2 SPP1 AKT1 COL1A2 INSR MMP2 RETN LIPE TP53 CMA1 SOX9 ALB NOTCH1 MMP9 CTSK TIMP1 TNFSF11 FGF1 CALCA SRC JUN CD44 CD4 COL2A1
DCN IL1A CD68 PTHLH SP7 COL1A1 CCN2 IBSP COMP PTGS2 IRS1 FABP4 BMP7 FOS LEPR SOST ESR1 CCL2 FASN CXCL12 TNC TAC1 TNFRSF1B CSF2 THY1
VEGFA BGN HRAS SPARC PLIN1 CASP3 CD79A IHH BMP4 PCNA NFATC1 ICAM1 HBA2 UCP2 FBN1 AR SMAD2 NAMPT STAT3 PPARA ADAMTS4 FGFR2 ADAMTS5 HBA1 GLB1
TIMP2 PDGFB SREBF1 PLG VCL MMP14 GCG IGFBP3 ADRB3 IL3 SERPINE1 NGF FGFR3 KITLG UCP3 SEBOX TBX1 FGF7 SOD2 TGFB3 KNG1 F8 TF NPS APOB
POMC FGFR1 VCAN SMAD3 VCAM1 TGFB2 CAT LMNA CDKN1A GHRL GJA1 HSD3B1 GOT2 CCND1 VDR LAX1 KLF4 COL10A1 ADAMTS3 IL4 NANOG FMOD LOX SCD PNPLA2
CXCL8 IL1RN CDH1 DKK1 MAPK8 MTOR ADIPOR1 DNAH8 ATM CDKN2A NPY TSPO BAX TLR4 ACE LDLR SLC2A1 IVD PRG4 SHBG NOG FGF23 HSD11B1 JAK2 NR3C1
CSN1S1 CALCR FTH1 MSX2 SHH EGFR ADIPOR2 ACTG1 MDM2 APOE COL3A1 ELN FTL MYOD1 PTGDS MGAM IFNA1 SOX2 RBP4 PLAU IL2 GDF5 ACTB RAC1 CFD
IGFBP1 RAC3 LRP5 ANXA5 FGF21 VWF BMP6 MAPK14 ENO2 G6PD GBA1 PGR CDK2 LYZ SIRT1 SYK NFKBIA CTSS CTSB CDC42 SMUG1 NF1 TIMP3 ADA CAV1
CXCR4 DLK1 DECR1 DLX5 TLR2 CTSD TNFRSF1A HIF1A CCL3 ESR2 MMP8 IL17A PXN CSF1R IGF2 DNTT WNT3A ZHX2 CD36 PHB2 IRS2 IL10 CDK4 PLA2G1B B2M
PDGFRA IGF1R NFAT5 IGFBP5 MYC SMAD7 INSL3 NES OSM TGFBR2 ALK PTPN11 TERT ITGAM BCKDHA CDH2 MRAP SCARB1 GNRH1 BMP3 MAPK3 CREB1 PARP1 EDN1 MMP7
H2AX STAT1 ADCY2 GAPDH HLA-C GUSB MATN1 ITGA2 KIT HPRT1 TFRC F2RL1 GRB2 STAR THPO ELANE MCAM XPA SCARB2 CTSG MPO MSLNL NCAM1 HSPA4 CALM1
TRAF6 CALM2 IL11 MET CALM3 SOCS3 RARRES2 CASP8 CD40 PTCH1 SERPINH1 S100A4 MGP CSF1 EXT2 ITGA4 APOA1 ACLY PHEX ITGA5 GHR EDA FLT1 HLA-A PTH1R
LPA XPC NOS3 PRL LYN GDF6 IFNB1 CD38 PDGFRB SMAD4 CXCL10 LUM CD40LG SRY ANGPTL4 GPX1 FLT3 TNMD SST FGF4 THBS1 CBL PTEN PLAT HAS2
SERPINA12 BSG CEBPD CTSL PTPN1 ERBB2 CD19 FOXO1 FTO MITF COG2 COL5A1 H3-3B H3-3A HMOX1 WNT10B WRN PSMC6 EXT1 SLC17A5 HGF PTGS1 GPX4 IDUA FBN2
ARSA CCR5 RB1 DPP4 GFAP RNASEH2A ITLN1 GPX5 FCER1A H3-7 PRKDC GSTA4 FASLG F2 NGFR AGT GSTA1 GH1 TGFBR1 CCL5 MSTN PTGER4 GSTA2 FOXP3 HLA-B
PLIN2 SELE GSTA3 PRDM16 MATN3 PTGES MYOG ADRB2 COL6A1 C5AR1 AGPAT2 RELA DCSTAMP NPC1 FUT4 SDC2 MC4R SOX5 PYY SOX6 BMP1 BDNF CIDEC F3 ATF4
IGFBP2 FGF10 MMP11 CALD1 VIP EGR1 CEBPB PGF LTF PTPN12 IL7 CNMD B3GAT1 OGN CCL13 HDC GRP FRZB CCR2 PROM1 PRTN3 TNFSF10 M6PR PEPD HDAC9
PTPN3 HEXA ITGB1 NCOA1 CTRL FYN CASP9 CASR COL7A1 GSN CCN1 FGF8 CDH11 WNT5A TNFRSF11A CXCL1 KRAS HMGCR CDC73 BCL2L1 GLI1 CA2 EIF2AK3 RPS6KB1 GJB6
PKM LPIN1 EMD BSCL2 KDR HRH1 TPM1 CHI3L1 MBTPS1 TCIRG1 STAT6 PTPRC PTN COL11A2 FGF9 NT5E CRK CD163 PTPRD DLL1 ACACA GALNS REL MEPE LGALS3
S100A9 CARD17P DGAT1 ANGPT1 FOSL1 MMD RNASE3 EPO SFRP1 AGRP PDPN CD33 COL11A2P1 LTA SYP KL MMP12 TWIST1 STX4 TNXA MYD88 TNXB CPA3 EDNRA MMP10
MSX1 SRF SDC1 AOC3 RAD51 PDE3B CNR1 PRKN JAG1 SDC4 TH ACHE LHCGR HAPLN1 CCR3 GATA4 HAS1 PPARD CD5 PGRMC1 TTR ARSH HNF4A CYP19A1 ERCC2
FGFR4 CRH PPARGC1A TACR1 ABCA1 HGD HBEGF PLCG1 IL18 REN NPPA POSTN IDS NF2 ODC1 MIF ABCC6 IL13 LGALS1 ITGB3 ABL1 AHR F2R TLR3 KLK3
SLC27A1 RPS6 ETS1 AOC2 GNPAT IL6R MNX1 FST CCR1 GOT1 AHSG CD80 DDIT3 COL9A2 AKT2 COL6A3 DDR2 PNPLA3 HMGA2 TRPV1 MAPK9 TSC2 ATIC CLCN7 EWSR1
CSF3 ITGAL SAA1 TYMP GAB2 CS NOS2 TSHR CD86 CXCL5 NRAS CFL1 AFP SPTA1 ZMPSTE24 COL9A1 ENPP1 BCS1L LRP6 CTSC FANCL ASRGL1 BMPR1A GPC3 CDKN1B
MME HSD17B1P1 CR1 TOP1 GPI BCL2 PC IL2RA OSCAR GIP MB BCL2L11 CDK6 PYGM ADIPOQ NID1 FLG PYGL DNM2 CXCR3 PYGB JUND PSMA7 WNT1 TSLP
CDK1 MUL1 ATG5 EIF2S1 CCL11 GHRH IKBKB GATA2 RAG1 CAMP PLEK RET SLC10A2 DHFR THBS2 MMP25 SMO HK1 BMP5 EIF4EBP1 KLF10 CSK HSP90AA1 COL11A1 LCK
NELL1 CD9 SLC25A19 NOX4 HLA-DRB1 ANXA2 FBLN5 GGT1 CXCL13 SMAD5 COL6A2 RARS1 COL5A2 SH3BP2 HMGB1 KRT18 IGFBP6 PER2 H4C13 TYRO3 H4C16 E2F4 IDO1 ADAM17 GSK3B
HPR KRT7 TYR H4C3 H4C2 H4C1 H4C6 H4C5 H4C4 H4C12 H4C11 H4C9 H4C8 H4C15 PNLIP INHA RALA H4C14 BMPR2 ADM ADAMTS1 HSPD1 LTBP1 IVL MIA
MCM8 CCN4 ALOX5 DMD DIO2 ADRB1 ATP12A RAG2 PCLAF GK HAS3 ATP4A GNAS HEXB ACP5 MIXL1 PKLR ANKH SHOX MKI67 C3 HDAC1 MMUT CHEK1 ADD1
DSPP NPPC IGFBP4 SQSTM1 KERA PFKM CMC1 MYF5 ITGAV DGAT2 GAA SERPINC1 TAGLN GLI2 CXCR2 BIRC5 ARSB CCL20 OMD ACVR1 PLA2G4A PAX3 SMPD1 HSF1 SIK1
IGF2R KRT14 FGF19 IL15 HP GDF2 ILK GDF7 IL33 CPT1A HSD11B2 MRE11 SERPINE2 PTER FDPS CCNB1 PF4 XBP1 CCL4 CYP17A1 RASA1 MEFV TGM2 JAK1 CCR4
CRTAP ASPN HAND2 CILP STS ERCC5 GLI3 AREG SELP IRF3 CCL8 APOC3 PLAAT4 WT1 MLXIPL F9 AGER LGALS4 PIGA GADD45A PRRC2A ADAM12 ASPSCR1 LTBP2 USF1
GDNF CCN6 CCL7 PTS LPO POU5F1 PPBP MECOM IDH2 ACADVL CD6 IARS1 FLNA P3H1 MTHFR AMH IL5 ID1 RUNX1 SMAD6 SP1 NTS AQP7 SERPINB1 CP
HCAR2 LIG4 DES GAL MTR LAP3 ANG TJP1 PTPA ANPEP BECN1 LCN2 IRF1 FXN PTK2 CYP1A1 RELB FAM120A NOTCH2 CYP27B1 VEGFC HYAL2 TPT1 KRT8 TXN
NOTCH2NLA LAMB2 SULT2A1 FBLN2 HHAT IL1R1 TSKU MYH11 PLCL1 ASAH1 HTRA1 ITGA6 MEF2C CCL21 TFAM CETP CD63 F7 PRKAR1A NR5A1 CTNNB1 CALR LTBR EZR PRELP
CCK CD58 TNFSF13B BMP2K AMELY LAT ATF3 BTK FUS BCR AGTR1 UBE2K SLC7A11 SFRP2 FBLN1 COL18A1 S100A8 TNS1 SERPINA1 PLOD2 AMELX TLR9 CTTN IFNG JUNB
CXCL9 DNMT3B CDH5 FBLL1 FGF5 TXLNG IFNA2 PTGDR2 LHB NPC2 TEF FSHR RHOQ KRT19 SELL ALX4 RAC2 NLRP3 CD59 PGK1 CBS CHRD RXRA TYROBP FCGR1A
ACTA1 XRCC6 MAF NR3C2 MAP2 PDGFA LTBP3 CTSA CD7 CMKLR1 AXIN2 MBP IAPP GIN1 PLOD1 MYOCD MYH6 TG MPL TIMP4 IL32 H6PD G6PC1 THRA STC1
MLANA TUBA1A ATP6V0A2 UGDH STK11 ITGAE DNMT1 CHGA APOA2 NOD2 SMN2 NANS NPM1 GNA11 PDE4A ANXA1 MDH1 SRGN PIK3C2A ENGASE PCCB NT5M PML SCP2 TRAC
FANCD2 SIRPA NTF3 APAF1 ABCD1 GNA15 MAP2K3 BCAN SLC2A4 STXBP3 ITGB2 RIGI MDK PADI4 HOXD13 FGF3 CD69 TYK2 KAT2B COL9A3 WDFY2 CAVIN1 CNTF FOSB SPHK1
ERN1 GPNMB PSEN1 FFAR2 CCL17 SRSF1 MCF2 NOCT TGFBI CYP2B6 DDB1 ERVW-1 SLC2A2 RNASEL CYP1B1 NPR1 RICTOR JAK3 NAGLU PER1 ZYX HOXA2 TRH PGM1 CYP27A1
CXCL2 TICAM2 MIB1 MYB CCND3 SFRP4 GSR PPT1 GZMB ADAM10 MADCAM1 BRCA1 RDH11 POU5F1B FOXP2 EFNB2 ERCC4 FCGR2B MDH2 PRF1 G0S2 KAT5 CTLA4 SMN1 CCR7
LEF1 HOXA10 PROS1 LAMP1 CLOCK CREBBP CD55 EPX LAMP2 HLA-DRB4 HFE SMURF1 GUCY2C MYLK LIG1 FOXO4 UBA52 FBL TNNT2 MRC2 SKP2 CD22 ZNF384 MPIG6B GAST
FIP1L1 HLCS GHSR PAX1 PMM2 FABP3 HSPG2 HRH2 APP AZGP1 TFG HOXC8 ADIG AMIGO2 MLX SLC26A2 PIDD1 CX3CR1 XIAP FAP ENPP2 SOX10 RBP1 CORIN TAP1
HSD17B6 BCHE GATA3 ANO1 FES TRIM47 MSN IRF6 ID2 TBC1D4 KRT5 TRAF3 CLDN7 CHKB SMTN SLC25A16 GCK TPSAB1 THRSP NFIX ATP7A CHAD MRC1 DBH CALB2
ARRB1 INPPL1 SETD1A DLX3 CAST PPY SEMA3A SPRY1 HPSE VAV1 SCX MCOLN1 CPA4 C1S STAT5A OCLN TYMS SGO1 NFE2L2 AEBP1 LARS1 NFIC MAPT MGAT4C GREM2
FURIN GLP1R INPP5D INSIG2 PMP22 CST7 CARTPT CCR6 BMI1 GALC MATK FFAR4 CLDN1 GAN GAS6 PSAP LIPC VIM PDGFC STAT5B CTNNBIP1 UNG MAPK1 P2RX7 FRS2
XYLT1 APRT ATF2 FOXD3 EIF4E COL14A1 PLK1 SGSH SNAP23 PDXK SATB2 CISH EPOR TCF7L2 RAD50 IL7R CDKN1C ANGPT2 ACSL1 LNPEP FNDC5 FADD ARHGDIA S100B RUNX1T1
RXFP2 ARPP21 ESRRA HADHA PTPN22 MEN1 CAPNS1 GGT2P ERBB3 CFB AZU1 CRABP2 TAT NRF1 FLNB SIRT3 PAX6 MARCKS AVP SREBF2 OSTM1 AMBP HSD17B4 CPT2 TRPS1
CADM1 STEAP4 ESAM FOXC2 CST3 VLDLR CXCR1 ETV3 RIPK1 ATG7 HK2 GPBAR1 CHAT SKI HAMP PAX7 NR4A1 HOXA13 ABCG2 PLIN3 SPG7 FGD1 HADH FABP5 CAV2
MATN2 TGFA IL9 CCN3 PIK3CA LIFR HRH4 TCF4 XRCC4 DHH CD248 AKR1B1 CA10 HYAL1 RECQL4 HDAC4 LOXL2 NOTCH4 GDF10 ITGA2B TRPV4 MFAP2 TBX15 NOD1 NDUFS4
NQO1 KNTC1 FOXM1 HLA-G LYVE1 TLR1 LAMA2 VAMP3 GLS2 IDH1 MC3R CTF1 HEBP1 NR0B1 ANK1 CX3CL1 PTK2B ANXA6 WARS1 TMEM54 CSH2 GJC1 ADAMTSL2 EFEMP2 GLA
SAA2 FANCA WNT2 PDHA1 FSCN1 OGT ACKR1 FGF18 TWIST2 TNFRSF12A GREM1 RAB1B WRNIP1 SDC3 SERPINA4 AXL LIG3 AXIN1 NR1I2 TPM2 PAX2 CYGB ELOVL6 SAR1A TBX5
SMAD9 KEAP1 ISL1 FZD1 RAB10 TNFRSF14 NELFCD APLNR A1BG SALL4 TPH1 ATF6 RAP2B RXFP1 LCAT TRPM7 MFN2 MAP2K1 TGFBR3 NRIP1 ADAMTS12 SCN10A NECTIN1 APPL1 KRT10
PRSS21 PRLR LATS1 SERPINF2 CA9 ME1 PLA2G2A PDYN CCL18 STAT2 NRP1 TGM1 S100A12 DLX6 EPHB4 SLC5A7 AGA ITGB4 CHIT1 EPYC TES MAP4 HACD1 ULK1 PDE3A
CDC25A ETV4 LY96 PHB1 ARF3 WNT16 KLB HPGDS GSTP1 RDX VAV3 PTGIR CCL22 P4HB HAND1 TMEM18 TFE3 MX1 SIX1 INSIG1 GPIHBP1 FCER2 CCL25 PIN1 MYT1L
GALNT3 ETS2 SLC25A17 PI3 COL12A1 C5AR2 USF2 IRF7 ENO1 ACOX1 MYF6 MIR21 SIRT2 XRCC1 CKAP2 GRB10 ITGA1 ACAT1 PAK1 SKP1 LCP2 SMARCA4 SLC20A2 BEST1 MYRF
GRN AIRE SOD3 ABCB1 ERCC1 MATN4 SNRNP70 WNT5B HMGCL THBS4 AQP3 MC1R HSD17B3 CXCL16 TIA1 DYNC1I2 CFTR HSPA9 ALDH3A2 WNT7B GYPC ORAI1 KLF15 TTN CXCL11
NPR3 TAB1 CHST3 MAP3K5 MAP2K4 CLEC10A PPIB ANGPTL3 GSTM2 GC ZNF135 LOXL1 GSS RARA HDAC3 POLH CAPN15 CD99 CXCL14 TCF7 MECP2 LTBP4 EBF1 CALCRL RBPJ
PLTP ACAA1 STIM1 PAPPA PSEN2 NEUROD1 NDST2 ID3 KRT20 PTPRN2 OAF RECK THBD OGG1 NR1H4 PLIN4 ARHGEF1 CAV3 DSP PDE5A JAG2 LCTL CSN2 IKBKG DPT
ENG TBX21 SLC25A27 RAPGEF1 CANX EZH2 CLU MVK GPC1 PDLIM7 ADGRV1 RPS6KA5 DICER1 ADSL HOXB4 MPZ GIPR ADAM9 TGM4 HLA-DQB3 LDHA XPO1 SDF4 MMAA DKK3
C3AR1 NOTCH3 LMNB1 SP6 PNP BANF1 NR4A3 AMBN GSTM1 GCDH AQP1 HCK LAT2 CD24 SOCS2 PCOLCE ADRA1D CLEC3B FCER1G SUCLG2 ACACB RNASE2 ADCK2 PPIG S1PR2
HCAR1 FGF6 SRMS SBDS ITGB7 PDGFD CCL19 TFAP2A XYLT2 ITGA3 DNASE1 ADCY6 CLEC3A CCND2 CFH F12 PIK3CB E2F1 HMGA1 CYCS NR1H3 ME2 ADO FSTL1 HLA-DRB5
SERPINB6 NOX1 HEY1 ITGB8 TAF8 SH2B1 HPX CXCL6 TLR5 WNT7A CXCR5 CD276 TFPI ARL2BP ATP6V0A1 SPAM1 SPRY2 ABHD5 WNT9A ERBB4 TPM3 TIAM1 HYLS1 NSF ADK
HOXD11 SIRT6 COX4I1 HSPA5 TRADD ARRB2 MARK3 RPS19 CAPN2 S100A6 CSH1 NFATC2 HDAC2 KMT2A FANCC EGR2 MMP19 SURF1 CD47 FEN1 PEX1 PLD2 ROS1 AGO2 ACTA2
GPR119 RHOB

Set: connective tissue
The tissue which binds together and is the support of the various structures of the body. It is made up of fibroblasts, fibroglia, collagen fibrils, and elastic fibrils. It is derived from the mesoderm and in a broad sense includes the collagenous, elastic, mucous, reticular, osseous, and cartilaginous tissue. Some also include the blood in this group of tissues. Connective tissue is classified according to concentration of fibers as loose (areolar) and dense, the latter having more abundant fibers than the former. (BRENDA Tissue and Enzyme Source Ontology, BTO_0000421)
